Organism: Homo sapiens
Source: Enrichr library CellMarker Augmented 2021
Set type: marker genes of a cell type
Resource: http://biocc.hrbmu.edu.cn/CellMarker/

Genes (102):
A2M ABCA8 ADAM33 ADAMTS2 ADGRD1 AEBP1 ANGPT1 ANGPTL1 ANGPTL2 APLNR APOE ARHGAP6 ASPN BCAT1 BMP2K C1S C7 CACNA1C CCDC102B CCDC88A CD248 CHD9 CLIC2 CMKLR1 COL14A1
COL15A1 COL1A2 COL3A1 COL6A3 COL6A6 COLEC12 CPED1 CPXM1 CXCL12 DCN DLK1 DPT ELN EMILIN1 ENPP2 FAM20A FBN1 FGF10 FILIP1L FLT1 FMOD FNIP2 FREM1 FRZB GYPE
HEPH HGF HSPB7 IGF1 IGF2 ISLR ITGA11 ITGA9 ITIH5 JAM2 LDB2 LRRC32 LUM MAN1A1 MASP1 MFAP4 MMP2 MRC1 MXRA5 MYO18B NREP OGN OLFML1 PDE3A PDGFRA
PDGFRB PEAK1 PLIN2 PLN PPIP5K2 PRRX1 PTPRC RASL12 RELN RUNX1T1 SCN7A SERPINF1 SLCO2B1 SPARC TCF4 TEK TFRC TIE1 TMEM119 TTN VCAM1 VSTM4 XIRP1 ZEB1 ZEB2
ZNF521 ZNF660

Gene list: Hepatoblast:Liver
